Organism: Schizosaccharomyces pombe
Source: Gene Ontology annotations
Aspect: cellular component
Evidence codes: IBA biological aspect of ancestor; IEA electronic annotation; ISO sequence orthology

Genes annotated directly (4):
- vps53: part of, IEA; IBA
- vps54: part of, IEA; ISO; IBA
- vps52: part of, ISO; IBA
- vps51: part of, ISO

GO term: GARP complex
A quatrefoil tethering complex required for retrograde traffic from the early endosome back to the late Golgi and biogenesis of cytoplasmic vesicles.
Identifier: GO:0000938
Synonyms: Golgi associated retrograde protein complex; VFT tethering complex; Vps fifty three tethering complex
Parent terms: is a vesicle tethering complex; part of Golgi apparatus; part of cytoplasmic vesicle
